# mitochondrial inner membrane (part 2 of 2)

Organism: Homo sapiens
Source: Gene Ontology annotations
Aspect: cellular component
Evidence codes: EXP inferred from experiment; IBA biological aspect of ancestor; IC inferred by curator; IDA direct assay; IEA electronic annotation; IGI genetic interaction; IMP mutant phenotype; ISS sequence or structural similarity; NAS non-traceable author statement; TAS traceable author statement

The inner, i.e. lumen-facing, lipid bilayer of the mitochondrial envelope. It is highly folded to form cristae.

Genes annotated directly, continued:
- NDUFS4: located in, EXP PMID:11181577; EXP PMID:12611891; IDA PMID:28844695; EXP PMID:31206022; 2 more
- NDUFS5: is active in, IBA; IEA | located in, IDA PMID:28844695; TAS; IEA
- NDUFS6 (NADH:ubiquinone oxidoreductase subunit S6): is active in, IBA; IEA | located in, IDA PMID:28844695; TAS; IEA
- NDUFS7: is active in, IEA | located in, IDA PMID:28844695; IEA
- NDUFS8: is active in, IEA | located in, IDA PMID:28844695; IEA
- NDUFV1: is active in, IEA | located in, IDA PMID:28844695; NAS PMID:8288251; TAS; ISS; 1 more
- NDUFV2: is active in, IEA | located in, IDA PMID:28844695; TAS; ISS; IEA
- NDUFV3: located in, IDA PMID:28844695; TAS; IEA
- NEU4: located in, EXP PMID:15847605; IDA PMID:15847605; IEA
- NME4 (NME/NM23 nucleoside diphosphate kinase 4): located in, IDA PMID:10799505; TAS
- NME6: located in, IDA PMID:34789336; IEA
- NNT: located in, TAS PMID:10673423; TAS; IEA
- NOA1 (nitric oxide associated 1): is active in, IBA | located in, IEA
- OCIAD2: is active in, IBA | located in, IDA PMID:35080992; IEA
- OMA1: is active in, ISS; IBA | located in, IDA PMID:32132707; TAS; IEA
- OPA1 (OPA1 mitochondrial dynamin like GTPase): is active in, IDA PMID:37612504; IDA PMID:37612506 | located in, EXP PMID:11017079; EXP PMID:16778770; NAS PMID:20436456; EXP PMID:20974897; 6 more
- OXA1L: is active in, IDA PMID:33602856; IBA | located in, EXP PMID:17936786; TAS; IEA
- PAM16: located in, NAS PMID:10339406; IEA
- PARL: is active in, IDA PMID:29301859; IBA | located in, EXP PMID:17116872; TAS PMID:21426348; EXP PMID:22354088; IDA PMID:29301859; 2 more
- PDE2A (phosphodiesterase 2A): is active in, IBA | located in, IDA PMID:28463107; IEA
- PET100: is active in, IBA | located in, EXP PMID:24462369; IEA
- PGAM5: located in, EXP PMID:22915595; EXP PMID:24746696; EXP PMID:37498743; IEA
- PGS1: located in, TAS PMID:11171073; IEA
- PHB1: located in, TAS PMID:14500729; IDA PMID:17008324; IDA PMID:18339324; IDA PMID:20959514; 3 more
- PHB2: located in, IDA PMID:18339324; IDA PMID:20959514; IDA PMID:28017329; TAS; 2 more
- PINK1: located in, IDA PMID:17579517; IDA PMID:21426348; ISS; IEA
- PISD: located in, EXP PMID:33593792; IEA
- PLA2G4B: located in, IDA PMID:16617059; TAS
- PMPCA: located in, IDA PMID:25808372; IEA
- PTCD3: located in, NAS PMID:27023846; TAS; IEA
- PTPMT1: is active in, IEA | located in, ISS; IEA
- RAB5IF: located in, EXP PMID:31536960; IEA
- RCC1L: is active in, IBA | located in, EXP PMID:32735630; IDA PMID:32735630; IEA
- RDH13: is active in, IBA | located in, IDA PMID:18039331; TAS; IEA
- ROMO1: is active in, IDA PMID:29545371 | located in, NAS PMID:10339406; IEA
- RPS3: located in, IDA (existence overlaps response to oxidative stress) PMID:23911537; IEA
- RSAD2 (radical S-adenosyl methionine domain containing 2): located in, IDA PMID:21527675; IEA
- SCO1: located in, IDA PMID:15229189; TAS; IEA
- SCO2: located in, IDA PMID:15229189; EXP PMID:35750769; TAS; IEA
- SDHA: located in, NAS PMID:30030361; EXP PMID:37098072; ISS; IEA
- SDHB: located in, NAS PMID:30030361; EXP PMID:37098072; TAS; ISS; 1 more
- SDHC: located in, NAS PMID:30030361; EXP PMID:37098072; TAS; ISS; 1 more
- SDHD: located in, NAS PMID:30030361; EXP PMID:37098072; IDA PMID:9533030; TAS; 2 more
- SFXN1: is active in, IBA | located in, IDA PMID:27184847; IDA PMID:30442778; IEA
- SFXN2: is active in, IBA | located in, EXP PMID:30442778; IEA
- SFXN4: is active in, IBA | located in, IEA
- SFXN5: is active in, IBA | located in, EXP PMID:30442778; IEA
- SHMT2: located in, IDA PMID:21876188; TAS; IEA
- SIRT4: part of, IEA
- SIRT5: part of, IEA
- SLC22A14: is active in, IDA PMID:33882315; IEA | located in, IEA
- SLC25A10: is active in, IBA; IEA | located in, TAS; IEA
- SLC25A11: is active in, IBA; IEA | located in, TAS PMID:1457818; TAS; IEA
- SLC25A12: is active in, IBA; IEA | located in, IDA PMID:11566871; EXP PMID:19641205; EXP PMID:24515575; EXP PMID:9722566; 2 more
- SLC25A13: is active in, IBA; IEA | located in, EXP PMID:10642534; IDA PMID:11566871; EXP PMID:39419476; TAS; 2 more
- SLC25A14: is active in, IBA | located in, TAS; IEA
- SLC25A15: located in, TAS PMID:10369256; TAS; ISS; IEA
- SLC25A16: is active in, IGI with UniProtKB:P38702 PMID:11158296; IBA | located in, TAS; IEA
- SLC25A18: is active in, IBA | located in, TAS; ISS; IEA
- SLC25A19: is active in, IBA; IEA | located in, TAS
- SLC25A22: is active in, IBA | located in, IDA PMID:11897791; TAS; ISS; IEA
- SLC25A26 (solute carrier family 25 member 26): is active in, IBA | located in, IDA PMID:14674884; TAS; IEA
- SLC25A27 (solute carrier family 25 member 27): is active in, IBA | located in, EXP PMID:10025957; TAS; IEA
- SLC25A29: located in, EXP PMID:19287344; TAS; IEA
- SLC25A3: is active in, IBA | located in, EXP PMID:40652815; TAS PMID:8144629; ISS; IEA
- SLC25A31: is active in, IBA | located in, EXP PMID:15670820; IEA
- SLC25A32: located in, NAS PMID:10978331; IGI with UniProtKB:Q6IZB5 PMID:15140890; TAS; ISS; 1 more
- SLC25A38: located in, IEA; ISS
- SLC25A39: is active in, IDA PMID:11256614; IDA PMID:37917749 | located in, EXP PMID:11139402; IEA
- SLC25A4: is active in, IBA | located in, IDA PMID:21586654; TAS; IEA
- SLC25A42: is active in, IDA PMID:19429682 | located in, TAS; IEA
- SLC25A44: is active in, IEA
- SLC25A45: is active in, IDA PMID:41075794 | located in, IEA
- SLC25A47: located in, EXP PMID:15322095; ISS; IEA
- SLC25A48: located in, IDA PMID:39047301; IEA
- SLC25A5: is active in, IBA | located in, TAS; IEA; ISS
- SLC25A51: is active in, IDA PMID:33087354 | located in, TAS; IEA
- SLC25A6 (solute carrier family 25 member 6): is active in, IBA | located in, TAS; IEA; ISS
- SLC30A2: located in, IDA PMID:21289295; IEA
- SLC35A4: located in, IDA PMID:38580077; IEA
- SLC41A3: located in, IDA PMID:27302215; IEA
- SLC6A6: is active in, IDA PMID:41652173 | located in, IEA
- SLC8B1: located in, EXP PMID:20018762; EXP PMID:23056385; TAS; IEA
- SMDT1 (single-pass membrane protein with aspartate rich tail 1): is active in, IDA PMID:31080062 | located in, IDA PMID:24231807; NAS PMID:24514027; EXP PMID:26774479; IDA PMID:27099988; 6 more
- SMIM20: is active in, IBA | located in, IDA PMID:26321642; TAS; IEA
- SMIM26: located in, IDA PMID:40578345
- SPG7: is active in, IDA PMID:9635427 | located in, IDA PMID:31327635; TAS; ISS; IEA
- SRC: located in, IDA PMID:12615910; IEA
- STMP1: is active in, IDA PMID:35450818 | located in, IEA
- STOML2: located in, IDA PMID:17121834; EXP PMID:18339324; EXP PMID:21746876; TAS; 1 more
- TAFAZZIN: is active in, IC PMID:17043667 | located in, TAS; IEA
- TIMM10: located in, IDA PMID:14726512; IDA PMID:32901109; TAS; IEA
- TIMM10B: located in, IDA PMID:14726512; IDA PMID:32901109; TAS; IEA
- TIMM13: located in, IDA PMID:24746669; IEA
- TIMM17A: located in, IDA PMID:10339406; NAS PMID:10339406; IDA PMID:20053669; IEA
- TIMM17B: located in, IDA PMID:10339406; NAS PMID:10339406; IDA PMID:20053669; IEA
- TIMM21: located in, NAS PMID:10339406; TAS
- TIMM22: located in, TAS PMID:14726512; EXP PMID:27265872; IDA PMID:32901109; TAS; 1 more
- TIMM23: is active in, IDA PMID:25997101 | located in, IDA PMID:10339406; NAS PMID:10339406; TAS PMID:14726512; IDA PMID:20053669; 2 more
- TIMM29: located in, IDA PMID:27554484; IDA PMID:27718247; IDA PMID:32901109; IEA
- TIMM44 (translocase of inner mitochondrial membrane 44): located in, IDA PMID:10339406; NAS PMID:10339406; IDA PMID:20053669; IEA
- TIMM50: is active in, IDA PMID:15044455 | located in, NAS PMID:10339406; IEA
- TIMM9: located in, IDA PMID:14726512; IDA PMID:32901109; TAS; IEA
- TMEM11: is active in, IBA | located in, IDA PMID:21274005; IEA
- TMEM126A: is active in, IDA PMID:38199007 | located in, EXP PMID:19327736; TAS; IEA
- TMEM126B: located in, NAS PMID:32320651; TAS
- TMEM160: located in, IDA PMID:34936870; IEA
- TMEM177: located in, IDA PMID:29154948; TAS; IEA
- TMEM186: located in, NAS PMID:32320651; TAS; IEA
- TMEM223: is active in, IDA PMID:34969438 | located in, IEA
- TMEM242: located in, IDA PMID:33753518; IEA
- TMEM65: is active in, IDA PMID:40200126; IDA PMID:40691517 | located in, IDA PMID:24765583; IDA PMID:28295037; IEA
- TMEM70 (transmembrane protein 70): is active in, IDA PMID:32275929 | located in, EXP PMID:20937241; IDA PMID:24576557; EXP PMID:33359711; IEA
- TOMM40: located in, IDA PMID:24746669
- TRAP1: is active in, IBA | located in, IDA PMID:23564345; IEA
- TTC19: is active in, IBA | located in, IDA PMID:21278747; IEA
- TWNK: located in, NAS PMID:34950192; IEA
- TYMS: located in, IDA PMID:21876188; IEA
- UCP1: is active in, IDA PMID:9054939; IBA | located in, TAS; ISS; IEA
- UCP2: is active in, IBA | located in, NAS PMID:9196039; TAS; ISS; IEA
- UCP3: is active in, IBA | located in, TAS PMID:9196039; TAS; ISS; IEA
- UQCC1: located in, IDA PMID:24385928; IEA
- UQCC3: is active in, IBA | located in, IDA PMID:25008109; IDA PMID:25605331; IEA
- UQCC5: is active in, IDA PMID:34969438 | located in, IEA
- UQCC6: is active in, IDA PMID:34969438 | located in, IDA PMID:32161263; IEA
- UQCR10: is active in, IEA | located in, IDA PMID:28844695; TAS; ISS; IEA
- UQCR11: is active in, IBA; IEA | located in, IDA PMID:28844695; TAS; ISS; IEA
- UQCRB: located in, IDA PMID:28844695; TAS; ISS; IEA
- UQCRC1: is active in, IEA | located in, IDA PMID:28844695; TAS; ISS; IEA
- UQCRC2: is active in, IEA | located in, IDA PMID:28844695; TAS PMID:8288258; TAS; ISS; 1 more
- UQCRFS1: located in, IDA PMID:28844695; TAS; IEA
- UQCRH: located in, IDA PMID:28844695; TAS; ISS; IEA
- UQCRQ: is active in, IEA | located in, IDA PMID:28844695; TAS; ISS; IEA
- YME1L1: is active in, IDA PMID:29301859; ISS; IBA | located in, IDA PMID:22262461; TAS; IEA

Genes annotated directly: located in, ISS; IEA (26):
- ABCB10 (ATP binding cassette subfamily B member 10)
- ACOT9 (acyl-CoA thioesterase 9)
- ALAS1 (5'-aminolevulinate synthase 1)
- ATPAF1 (ATP synthase mitochondrial F1 complex assembly factor 1)
- CABS1 (calcium binding protein, spermatid associated 1)
- COX7B2 (cytochrome c oxidase subunit 7B2)
- CYP1A1 (cytochrome P450 family 1 subfamily A member 1)
- CYP27A1 (cytochrome P450 family 27 subfamily A member 1)
- CYP2E1 (cytochrome P450 family 2 subfamily E member 1)
- DUSP18 (dual specificity phosphatase 18)
- DUSP21 (dual specificity phosphatase 21)
- FDXR (ferredoxin reductase)
- KCNK9 (potassium two pore domain channel subfamily K member 9)
- LRRK2 (leucine rich repeat kinase 2)
- MGARP (mitochondria localized glutamic acid rich protein)
- MTHFD2L (methylenetetrahydrofolate dehydrogenase (NADP+ dependent) 2 like)
- PLSCR3 (phospholipid scramblase 3)
- SLC25A1 (solute carrier family 25 member 1)
- SLC25A35 (solute carrier family 25 member 35)
- SLC25A37 (solute carrier family 25 member 37)
- SLC25A40 (solute carrier family 25 member 40)
- SLC25A41 (solute carrier family 25 member 41)
- SPHK2 (sphingosine kinase 2)
- TAMM41 (TAM41 mitochondrial translocator assembly and maintenance homolog)
- UQCC2 (ubiquinol-cytochrome c reductase complex assembly factor 2)
- UQCRHL (ubiquinol-cytochrome c reductase hinge protein like)

Genes annotated directly: located in, IEA (39):
TIMM23B, COXFA4L3, LETM2, SLC25A33, BCL2L1, SPNS1, COXFA4L2, TIMM8A, OTC, FGR, SLC25A36, COX7A2P2, KCNK16, ACADVL, ERAL1, A0AAG2SXN7, STAT3, SLC25A23, GATM, SLC25A53, SLC25A28, NDUFC2-KCTD14, SNCA, A0ABB0MV19, AMBP,
CPOX, ATAD3B, CPS1, TIMM8B, SLC25A24, SLC25A34, HIGD2A, SLC25A52, PUSL1, PSEN1, SLC25A43, GUF1, THEM4, SLC25A25

Genes annotated directly: located in, TAS; IEA (11):
HIGD1A, COQ10B, PRODH, CRAT, CKMT1A, SLC25A20, COQ10A, FLVCR1, SLC9B2, CKMT2, SLC25A2

Genes annotated directly: located in, ISS (4):
- CLPX (caseinolytic mitochondrial matrix peptidase chaperone subunit X)
- HSD3B2 (hydroxy-delta-5-steroid dehydrogenase, 3 beta- and steroid delta-isomerase 2)
- SUOX (sulfite oxidase)
- CNP (2',3'-cyclic nucleotide 3' phosphodiesterase)

Genes annotated directly: located in, TAS (18):
- ACAD11 (acyl-CoA dehydrogenase family member 11)
- ALDH18A1 (aldehyde dehydrogenase 18 family member A1)
- APP (amyloid beta precursor protein)
- CDS2 (CDP-diacylglycerol synthase 2)
- COA5 (cytochrome c oxidase assembly factor 5)
- COX10 (cytochrome c oxidase assembly factor heme A:farnesyltransferase COX10)
- COX14 (cytochrome c oxidase assembly factor COX14)
- CYCS (cytochrome c, somatic)
- CYP24A1 (cytochrome P450 family 24 subfamily A member 1)
- KGD4 (alpha-ketoglutarate dehydrogenase subunit 4)
- LDHD (lactate dehydrogenase D)
- MAIP1 (matrix AAA peptidase interacting protein 1)
- NDUFAF2 (NADH:ubiquinone oxidoreductase complex assembly factor 2)
- NDUFAF4 (NADH:ubiquinone oxidoreductase complex assembly factor 4)
- PLA2G4A (phospholipase A2 group IVA)
- PRODH2 (proline dehydrogenase 2)
- SQOR (sulfide quinone oxidoreductase)
- TIMMDC1 (translocase of inner mitochondrial membrane domain containing 1)

Genes annotated directly: is active in, IBA | located in, ISS; IEA (7):
- CYP11A1 (cytochrome P450 family 11 subfamily A member 1)
- PPOX (protoporphyrinogen oxidase)
- BDH1 (3-hydroxybutyrate dehydrogenase 1)
- MTLN (mitoregulin)
- SLC25A30 (solute carrier family 25 member 30)
- EFHD1 (EF-hand domain family member D1)
- UQCC4 (ubiquinol-cytochrome c reductase complex assembly factor 4)

Genes annotated directly: located in, TAS; ISS; IEA (7):
- COX6B2 (cytochrome c oxidase subunit 6B2)
- COX7A1 (cytochrome c oxidase subunit 7A1)
- COX8C (cytochrome c oxidase subunit 8C)
- DMAC2L (distal membrane arm assembly component 2 like)
- FECH (ferrochelatase)
- SLC25A21 (solute carrier family 25 member 21)
- SURF1 (SURF1 cytochrome c oxidase assembly factor)

Genes annotated directly: is active in, IBA (4):
- ADCK1 (aarF domain containing kinase 1)
- ENDOG (endonuclease G)
- HSP90B2P (heat shock protein 90 beta family member 2, pseudogene)
- SFXN3 (sideroflexin 3)

Complexes and other annotated entities (24):
- Mitochondrial pyruvate carrier complex, testis variant: located in, IDA PMID:35278701
- Prohibitin complex: located in, IDA PMID:18339324
- Mitochondrial respiratory chain complex I: located in, IDA PMID:28844695
- m-AAA protease complex, AFG3L2-SPG7 variant: located in, IDA PMID:31327635
- Mitochondrial calcium uniporter complex, MICU1-MICU2 variant: located in, IDA PMID:32494073
- TIM23 mitochondrial inner membrane pre-sequence translocase complex, TIM17B variant: located in, NAS PMID:10339406
- MICOS mitochondrial contact site and cristae organizing system complex: located in, NAS PMID:25997101
- Mitochondrial respiratory chain complex III: located in, IDA PMID:28844695
- 28S mitochondrial small ribosomal subunit: located in, NAS PMID:27023846
- 39S mitochondrial large ribosomal subunit: located in, NAS PMID:27023846
- TIM22 mitochondrial inner membrane twin-pore carrier translocase complex: located in, IDA PMID:32901109
- Mitochondrial calcium uniporter complex, MICU1 variant: located in, NAS PMID:24514027
- Mitochondrial trifunctional enzyme complex: located in, IDA PMID:29915090
- CoQ biosynthetic complex: located in, IDA PMID:27499296
- Mitochondrial pyruvate carrier complex: located in, IDA PMID:32403431
- MITOK-MITOSUR mitochondrial potassium channel complex: located in, IDA PMID:3145016
- Mitochondrial calcium uniporter complex, MICU1-MICU3 variant: located in, NAS PMID:31862210
- Mitochondrial complex I intermediate assembly (MCIA) complex: located in, NAS PMID:32320651
- m-AAA protease complex, AFG3L2 variant: located in, IDA PMID:31327635
- Mitochondrial respiratory chain complex II: located in, NAS PMID:30030361
- Mitochondrial proton-transporting ATP synthase complex: located in, NAS PMID:26297831
- Mitochondrial inner membrane peptidase complex: located in, NAS PMID:32443488
- Mitochondrial calcium uniporter complex, MICUB variant: located in, NAS PMID:31533452
- TIM23 mitochondrial inner membrane pre-sequence translocase complex, TIM17A variant: located in, NAS PMID:10339406

Further genes annotated to more specific terms (15):
ATPSCKMT, MTX2, LYN, COQ8A, GTPBP8, PDSS2, PDSS1, MTX3, CHCHD10, DNAJC11, PTPN1, DMD, SAMM50, GTPBP6, MTX1

Identifier: GO:0005743
Synonyms: inner mitochondrial membrane; inner mitochondrion membrane; mitochondrion inner membrane
Parent terms: is a organelle inner membrane; is a mitochondrial membrane
Child terms with annotated genes: mitochondrial crista (8); extrinsic component of mitochondrial inner membrane (10); mitochondrial crista junction (8); inner mitochondrial membrane protein complex (56); matrix side of mitochondrial inner membrane (8)
